# neurodevelopmental disorder with poor growth, seizures, and brain abnormalities

Organism: Drosophila melanogaster
Source: Alliance of Genome Resources disease annotations
Evidence codes: IEA electronic annotation

An autosomal recessive intellectual developmental disorder characterized by poor overall growth with short stature and microcephaly, motor and speech delay, and mild-to-severely impaired intellectual development that has material basis in homozygous or compound heterozygous mutation in the SPOUT1 gene on chromosome 9q34.

Associated genes (1):
- CG12128 (uncharacterized protein): implicated via orthology, IEA based on SPOUT1 (Hsa)

Identifier: DOID:0070814
Synonyms: NEDGSB; SPOUT1-related disorder
Parent terms: is a autosomal recessive intellectual developmental disorder
